Organism: Drosophila melanogaster
Source: Alliance of Genome Resources disease annotations
Evidence codes: IEA electronic annotation

Associated genes (3):
- CG4537 (uncharacterized protein): implicated via orthology, IEA based on CRIPT (Hsa)
- RecQ4 (RecQ4 helicase): implicated via orthology, IEA based on RECQL4 (Hsa), Recql4 (Mmu)
- shtd (shattered): implicated via orthology, IEA based on ANAPC1 (Hsa)

Disease: Rothmund-Thomson syndrome
A skin disease characterized by poikiloderma, congenital bone defects, and an increased risk of osteosarcoma in childhood and skin cancer later in life that has material basis in homozygous or compound heterozygous mutation in the DNA helicase gene RECQL4 on chromosome 8q24.
Identifier: DOID:2732
Synonyms: congenital poikiloderma; poikiloderma congenitale; poikiloderma congenitale of Rothmund-Thomson; poikiloderma congenitales; poikiloderma of Rothmund Thomson; Rothmund-Thomson poikiloderma
Parent terms: is a syndrome; is a Skin Abnormalities; is a Infant, Newborn, Diseases; is a Genetic Skin Diseases; is a DNA Repair-Deficiency Disorders
Child terms with annotated genes: rapadilino syndrome (1)
